Relations of Homo sapiens GALK2 in MSigDB transcription factor motif sets, through Pathway Commons

GALK2 has its expression controlled by CEBPD; DBP; E4F1; FOXN1; LEF1; MAZ; STAT1.